Organism: Mus musculus
Source: Mouse Genome Informatics, Mammalian Phenotype annotations of single-gene genotypes

Genes whose perturbation gives this phenotype (32):
- Ncoa1 (nuclear receptor coactivator 1): Ncoa1<tm1.1Hkaw>/Ncoa1<tm1.1Hkaw> PMID:15312245
- Ibsp (integrin binding sialoprotein): Ibsp<tm1Jeau>/Ibsp<tm1Jeau> PMID:25963390
- Tob2 (transducer of ERBB2, 2): Tob2<tm1Tya>/Tob2<tm1Tya> PMID:18358842
- Ppard (peroxisome proliferator activator receptor delta): Ppard<tm1Dsvg>/Ppard<tm1Dsvg> PMID:25279796
- Alpl (alkaline phosphatase, liver/bone/kidney): Alpl<tm2.1Jlm>/Alpl<+> PMID:25716980
- Cldn18 (claudin 18): Cldn18<tm1Lex>/Cldn18<tm1Lex> PMID:23299504
- Cebpb (CCAAT/enhancer binding protein beta): Cebpb<tm1Pfj>/Cebpb<tm1Pfj> PMID:19440205; Cebpb<tm1.1Acle>/Cebpb<tm1.1Acle> PMID:19440205
- Stat1 (signal transducer and activator of transcription 1): Stat1<tm1Rds>/Stat1<tm1Rds> PMID:12923053
- Scube3 (signal peptide, CUB domain, EGF-like 3): Scube3<m1Mhda>/Scube3<m1Mhda> PMID:27815347
- Tmem178 (transmembrane protein 178): Tmem178<tm1Lex>/Tmem178<tm1Lex> PMID:26644563
- Notch2 (notch 2): Notch2<tm1.1Ecan>/Notch2<+> PMID:26627824; Notch2<tm1.1Hhtg>/Notch2<+> PMID:28856714
- Sfrp4 (secreted frizzled-related protein 4): Sfrp4<tm1.1Lex>/Sfrp4<tm1.1Lex> PMID:27355534; Sfrp4<tm1.1Blan>/Sfrp4<tm1.1Blan> PMID:27355534
- Il1r1 (interleukin 1 receptor, type I): Il1r1<tm1Imx>/Il1r1<tm1Imx> PMID:10595943
- Gsk3b (glycogen synthase kinase 3 beta): Gsk3b<tm1Jrw>/Gsk3b<+> PMID:17786208
- Cnot3 (CCR4-NOT transcription complex, subunit 3): Cnot3<tm1.1Tya>/Cnot3<+> PMID:24550297
- Wwox (WW domain-containing oxidoreductase): Wwox<tm1Ria>/Wwox<tm1Ria> PMID:18487609
- Slc24a3 (solute carrier family 24 (sodium/potassium/calcium exchanger), member 3): Slc24a3<em#Ebje>/Slc24a3<em#Ebje> PMID:28602864
- Dpp3 (dipeptidylpeptidase 3): Dpp3<tm1d(EUCOMM)Hmgu>/Dpp3<tm1d(EUCOMM)Hmgu> PMID:31295380
- Inpp4b (inositol polyphosphate-4-phosphatase, type II): Inpp4b<tm1.1Jva>/Inpp4b<tm1.1Jva> PMID:21982707
- Cyp19a1 (cytochrome P450, family 19, subfamily a, polypeptide 1): Cyp19a1<tm1Toda>/Cyp19a1<tm1Toda> PMID:11162635
- Gnptab (N-acetylglucosamine-1-phosphate transferase, alpha and beta subunits): Gnptab<tm1Kkol>/Gnptab<tm1Kkol> PMID:24127423
- Nlrp3 (NLR family, pyrin domain containing 3): Nlrp3<tm3.1Hhf>/Nlrp3<+> PMID:22558291
- Iapp (islet amyloid polypeptide): Iapp<tm1Sgm>/Iapp<tm1Sgm> PMID:14970190; Iapp<tm1Sgm>/Iapp<+> PMID:14970190
- Bbln (bublin coiled coil protein): Bbln<tm1(KOMP)Wtsi>/Bbln<tm1(KOMP)Wtsi> PMID:32569872
- Col1a1 (collagen, type I, alpha 1): Col1a1<M1Jrt>/Col1a1<+> PMID:24443344; Col1a1<em1Nju>/Col1a1<+> PMID:31369917
- Usp1 (ubiquitin specific peptidase 1): Usp1<tm1d(KOMP)Wtsi>/Usp1<tm1d(KOMP)Wtsi> PMID:21925315
- Lif (leukemia inhibitory factor): Lif<tm1Stw>/Lif<tm1Stw> PMID:18548006
- Pls3 (plastin 3 (T-isoform)): Pls3<tm1d(EUCOMM)Wtsi>/Pls3<tm1d(EUCOMM)Wtsi> PMID:30204862; Pls3<tm1d(EUCOMM)Wtsi>/Y PMID:30204862
- Ciita (class II transactivator): Ciita<tm1Wrth>/Ciita<tm1Wrth> PMID:24038328
- Fosl2 (fos-like antigen 2): Fosl2<tm2.1Wag>/Fosl2<tm2.1Wag> PMID:18548006
- Spon1 (spondin 1, (f-spondin) extracellular matrix protein): Spon1<tm1Gdpa>/Spon1<tm1Gdpa> PMID:24875054
- Bmal1 (basic helix-loop-helix ARNT like 1): Bmal1<tm1Bra>/Bmal1<tm1Bra> PMID:16143109

Phenotype: increased bone resorption
greater than average amount of degradation of the organic and inorganic phases of bone by absorption, usually by the abnormal function or number of osteoclasts
Identifier: MP:0004992
Parent terms: is a abnormal bone resorption
